abnormal memory t cell physiology
Mus musculus (genes given as human orthologs), Harmonizome dataset MPO Gene-Phenotype Associations

any functional anomaly of the set of long-lived T cells differentiated from T cells activated by a specific antigen encountered during a past immune response (Mammalian Phenotype Ontology, MP_0008051)

Link: http://www.informatics.jax.org/searches/Phat.cgi?id=MP:0008051
Set type: phenotype
Association: gene-phenotype associations from phenotyping studies of knockout mice
Measurement: association by various assays depending on phenotype

Genes (12):
FLT3LG HLA-E IL23A TNFRSF9 HNRNPLL IL21R BCL2L1 CD69 SH2D1A TCF7 EBAG9 ZBTB46
